GO term: mitotic spindle assembly checkpoint signaling
Species: Saccharomyces cerevisiae S288C
Database: Gene Ontology annotations
Description: A mitotic cell cycle checkpoint that delays mitotic sister chromatid separation and consequently the mitotic metaphase/anaphase transition until the spindle is correctly assembled and chromosomes are attached to the spindle. Spindle assembly checkpoint signaling begins with the activated Mph family kinase, and results in the inhibition of the Anaphase Promoting Complex and its activator Sleepy/Cdc20 by the mitotic checkpoint complex (MCC).
Identifier: GO:0007094
Synonyms: mitotic cell cycle spindle assembly checkpoint; mitotic checkpoint; mitotic spindle assembly checkpoint; mitotic spindle assembly checkpoint signalling; signal transduction involved in mitotic cell cycle spindle assembly checkpoint; signal transduction involved in mitotic spindle assembly checkpoint
Parent terms: is a negative regulation of mitotic metaphase/anaphase transition; is a spindle assembly checkpoint signaling; is a mitotic spindle checkpoint signaling
Aspect: biological process
Evidence codes: IBA biological aspect of ancestor; IDA direct assay; IEA electronic annotation; IGI genetic interaction; IMP mutant phenotype; IPI physical interaction; NAS non-traceable author statement

Genes annotated directly (22):
- AMN1 (Amn1p): involved in, IMP PMID:12628189
- BIR1 (survivin): involved in, IMP PMID:22908045
- BUB1 (protein kinase BUB1): involved in, IDA PMID:10837255; IMP PMID:1651171; IDA PMID:24066227; IEA; 1 more
- BUB3 (Bub3p): acts upstream of or within, IMP PMID:24066227 | involved in, NAS PMID:10704439; IDA PMID:10837255; IDA PMID:24066227; IBA
- CDC20 (ubiquitin-protein transferase activating protein CDC20): involved in, NAS PMID:10704439; NAS PMID:15879521; IPI with MAD2 PMID:9461437
- CEP3 (Cep3p): involved in, IMP PMID:11290706
- CHL4 (Chl4p): involved in, IMP PMID:22426531
- CTF19 (Ctf19p): involved in, IMP PMID:22426531
- CTF3 (Ctf3p): involved in, IMP PMID:22426531
- DSL1 (Dsl1p): involved in, IBA
- GAC1 (protein phosphatase regulator GAC1): involved in, IMP PMID:10072380
- GLC7 (type 1 serine/threonine-protein phosphatase catalytic subunit GLC7): involved in, IMP PMID:10072380
- IBD2 (Ibd2p): involved in, IGI with MPS1 PMID:12072457; IGI with BUB2 PMID:12072457; IMP PMID:12072457; IEA
- MAD1 (coiled-coil domain-containing protein MAD1): involved in, IMP PMID:10704439; IDA PMID:10837255; IEA; IBA
- MAD2 (spindle checkpoint protein MAD2): involved in, IMP PMID:10704439; NAS PMID:10704439; IDA PMID:10837255; NAS PMID:15879521; 3 more
- MAD3 (Mad3p): involved in, IMP PMID:10704439; NAS PMID:10704439; IEA; IBA
- MPS1 (serine/threonine/tyrosine protein kinase MPS1): acts upstream of or within, IMP PMID:32307893; IGI with MAD1, BUB1, MAD3, MAD2 PMID:8688079 | involved in, IGI with CDC31 PMID:8567717; IMP PMID:8567717; IEA; IBA
- SGO1 (Sgo1p): involved in, IGI with CDC28 PMID:15637284; IGI with MCD1 PMID:15637284; IGI with MPS1 PMID:15637284; IMP PMID:15637284
- SPC105 (kinetochore-microtubule binding complex subunit SPC105): involved in, IMP PMID:19893618; IBA
- TPD3 (protein phosphatase 2A structural subunit TPD3): involved in, IMP PMID:9001215
- ULP2 (SUMO protease ULP2): involved in, IMP PMID:10713162
- YPI1 (type 1 protein phosphatase-activating protein YPI1): involved in, IGI with MAD1 PMID:18172024

Complexes and other annotated entities (4):
- Mitotic checkpoint complex, CDC20-MAD2 subcomplex: involved in, NAS PMID:15879521
- Mitotic checkpoint complex, MAD2-MAD3-BUB3-CDC20: involved in, NAS PMID:10704439
- Mitotic checkpoint complex, MAD1-MAD2-BUB1-BUB3 subcomplex: involved in, IDA PMID:10837255
- BUB1-BUB3 complex: involved in, IDA PMID:24066227
